SW1573
Homo sapiens, Enrichr library DepMap WG CRISPR Screens Broad CellLines 2019

Set type: genes whose CRISPR knockout reduces the fitness of a cancer cell line
Resource: https://depmap.org/

Genes (362):
AAAS, ABCB10, ABCG1, ABT1, ACD, ACTR5, ADAR, ADNP, ADSS2, AGAP2, AHCYL1, ALDH18A1, AMD1, ANKRD11, ANKRD17, ARHGAP29, ARID2, ATP1B3, ATP23, ATP5F1A, ATP5MG, ATP5PB, ATP5PF, ATP5PO, ATXN7L3,
BAK1, BCCIP, BCDIN3D, BEND3, BORCS8, BRD2, BRIP1, C10orf95, C3orf38, C8orf33, CAMLG, CAND1, CARS2, CBFB, CCDC51, CCNC, CCND3, CCNT1, CDCA3, CDK4, CDRT15P3, CENPF, CEP350, CHLSN, CHTOP,
CIT, CLK2, CLUH, COA3, COA5, COA6, COQ5, COX10, COX11, COX14, COX16, COX18, COX19, COX4I1, COX6A1, COX6B1, COX8A, COXFA4, CPAP, CR1L, CS, CSDE1, CSH2, CTDSP2, CTNNB1,
DARS2, DCPS, DDN, DDX28, DDX39B, DGCR8, DIDO1, DLD, DMAC1, DNAJA1, DOCK5, DPH2, DROSHA, E2F1, ECSIT, EGLN1, EGLN2, EIF3J, ELL3, ELMO2, ELOF1, EPC1, EPC2, EXOC2, FANCF,
FANCM, FASTKD4, FBXO7, FDX1, FECH, FGFR1OP2, FKBP8, FOXRED1, GAB2, GABPB1, GADD45GIP1, GATB, GATC, GCSH, GGT1, GLI1, GLRX3, GOLGA8N, GON4L, GPR61, GPRIN2, GTPBP10, H1-7, H2BC18, HAPLN4,
HCRTR1, HDAC7, HEATR3, HMBS, HNRNPCL1, HS6ST1, HSD3B1, HSP90AB1, HSPA8, IBA57, IDH3A, IGF2BP2, ILK, INO80B, IPO5, IPPK, IRX3, ISYNA1, ITGAV, ITGB5, KCTD10, KHDRBS1, KMT2D, KRAS, KRT6A,
KRT79, KRTAP15-1, LAMTOR1, LCMT1, LIAS, LIMS1, LIN37, LIN54, LIPT1, LTB4R2, MALSU1, MAPK14, MARCHF9, MBTD1, MCRS1, MDM2, ME2, MEAF6, MED25, MGARP, MICOS13, MINDY1, MINDY2, MRM2, MRPL1,
MRPL22, MRPL23, MRPL24, MRPL30, MRPL37, MRPL44, MRPL46, MRPL47, MRPL48, MRPL51, MRPL58, MRPS17, MRPS18C, MRPS2, MRPS28, MRPS30, MSL1, MT2A, MTERF3, MTERF4, MTG1, MTMR3, MTRF1L, MTRNR2L1, MYCBP,
NAA30, NAGLU, NDUFA10, NDUFA13, NDUFA3, NDUFA5, NDUFA9, NDUFAF1, NDUFAF4, NDUFAF5, NDUFAF7, NDUFB2, NDUFB3, NDUFB5, NDUFB7, NDUFB9, NDUFC1, NDUFC2, NDUFS1, NDUFS3, NDUFS7, NDUFS8, NDUFV1, NDUFV2, NEK2,
NEMF, NEUROG3, NGRN, NIPBL, NOA1, NSUN4, NUFIP1, NUP37, NXT1, OGDH, OGFR, OPA1, OR1E2, OR4A47, OR4K13, OR4N2, OR6C6, OR8A1, OSBP, OVCA2, OXA1L, PAICS, PALB2, PAN2, PCDHGA7,
PDCD6IP, PDSS1, PDSS2, PHKG1, POLG, POLR1G, POLR2M, PPIAL4D, PPM1D, PPP1R1A, PRPF39, PSMF1, PSPC1, PTAR1, PTCD1, PTMA, PXN, PYURF, QRICH1, RBX1, REXO2, RHOA, RNASEH2A, RNF41, RPL13A,
RPL22L1, RPS10, RPUSD3, RPUSD4, RRAGA, SACK1E, SAP130, SCO1, SCO2, SDHAF1, SENP1, SET, SFR1, SGCE, SGPP1, SLBP, SLC20A1, SLC22A17, SLC31A1, SLC35B2, SLC39A10, SLC39A6, SLMAP, SMARCA5, SMUG1,
SNAP29, SPDYE1, SRC, SRRD, STK11, STX4, STXBP3, SUCO, SUPT20H, SYT15, SYT5, TADA1, TADA2B, TAF12, TAF3, TAF4, TAF5L, TAF6L, TEFM, TEKT2, TFAP4, TFB1M, TIGD1, TIMMDC1, TLCD1,
TLK2, TMEM127, TMEM97, TMT1A, TMT1B, TNS2, TNS3, TOX4, TRIB1, TRMT10C, TRUB2, TUFM, TWF1, UBE2Z, UBIAD1, UQCC1, UQCC2, UQCR10, USE1, VTI1B, WARS2, WASHC2C, WBP1L, WDR48, XPOT,
XRCC1, YAP1, YJEFN3, YWHAZ, ZFP36L1, ZFR, ZNF254, ZNF335, ZNF383, ZNF622, ZNF728, ZNF91
